# decreased mitochondrial volume

Organism: Schizosaccharomyces pombe
Source: PomBase single-locus phenotype annotations

A cell phenotype observed in the vegetative growth phase of the life cycle in which the total volume of all mitochondria in the cell is lower than normal.

Genes whose perturbation gives this phenotype (5):
- acb1 (acyl-coenzyme A binding protein): acb1delta (deletion, microscopy) PMID:35658118
- dnm1 (dynamin-related GTPase Dnm1): dnm1delta (deletion, microscopy) PMID:35658118
- mrp4 (mitochondrial 37S ribosomal protein uS2m): mrp4-77 (amino_acid_mutation, Not assayed or wild type, microscopy) PMID:33823662
- trz2 (3'-tRNA-processing endonuclease Trz2): trz2-1 (amino_acid_mutation, Not assayed or wild type, microscopy) PMID:33823662
- vrs2 (valine--tRNA (Val) ligase Vrs2/Vas2): vrs2-642 (partial_amino_acid_deletion, Not assayed or wild type, microscopy) PMID:33823662

Identifier: FYPO:0007610
Synonyms: decreased mitochondrial volume during vegetative growth; decreased total mitochondrial volume
Parent terms: is a abnormal subcellular component during vegetative growth
